Organism: Homo sapiens
Source: Harmonizome dataset Reactome Pathways 2024
Set type: pathway
Association: protein-pathway associations from curated pathways
Measurement: association by literature curation

Genes (79):
RAP1B, ITGA2, DOCK7, ITGA3, SH3GL3, STAM2, RAC1, SRC, RPS27A, COL5A3, RAP1A, COL2A1, USP8, UBB, ITGB1, GAB1, LAMA2, LRIG1, COL1A2, NRAS, PIK3CA, COL3A1, EPS15, LAMC2, MET,
SHC1, SH3KBP1, STAT3, ARF6, SPINT2, RAB4B, RANBP9, HGFAC, MUC20, SH3GL1, PIK3R1, HRAS, PTPN1, COL1A1, KRAS, CRK, LAMA3, PTK2, PTPRJ, LAMB3, SOS1, FN1, UBC, GRB2, LAMA1,
COL11A2, LAMA5, PTPN11, COL11A1, COL24A1, COL27A1, LAMC3, TNS4, SPINT1, LAMB1, LAMB2, RANBP10, GGA3, RAB4A, STAM, LAMA4, TNS3, HPN, COL5A2, CBL, UBA52, HGF, COL5A1, PTPN2, SH3GL2,
CRKL, HGS, RAPGEF1, LAMC1

Set: Signaling by MET
Link: https://reactome.org/PathwayBrowser/#/R-HSA-6806834
